Organism: Homo sapiens
Source: ChEA3, Enrichr query co-occurrence library
Content: the 300 genes that most often appear with the factor in gene lists submitted for enrichment analysis

Co-occurring genes (297):
EGR1, HOOK2, NCOA3, LRIG1, ZNF765, BHLHE40, DDIT4, ZNF845, POLR1G, PDPK1, PXDN, ZNF813, AURKB, ZNF28, ZNF468, PCDHB16, ATF3, COLEC11, PGF, ZNF160, POLR1B, DUSP12, CDKN1A, TXNIP, FOS,
DDR2, ABCB1, ZNF525, ZNF83, CHD6, CTDSP2, THBS1, LCOR, CCN2, SERPINB8, HOOK1, GNPDA1, MYC, PRKCSH, CHEK2, JUN, RRM2, PMEPA1, HECA, PRNP, ZNF274, ZNF611, UHRF1, FANCA, GDF15,
SOAT2, ABCC4, CELSR1, VEGFA, NEDD4L, ZNF841, ABCA1, PHLDA1, ZNF91, PPIP5K2, ZNF600, MRTFA, INSIG1, MKI67, ARRDC3, ARHGAP42, EFNA2, VSIG2, CXCL10, SLC38A1, KHSRP, CXXC1, USP18, NDRG1, NR4A1,
ANTXR2, MRPS12, FGFR1, PITRM1, CHORDC1, CKS2, F2R, FN1, TINAGL1, HSPH1, SGK1, CEMIP2, ZNF480, ZNF43, HHAT, KMT2C, FZD9, MLF2, PKN1, FKBP5, RHPN2, ADM, DENND4C, BIRC3, TGIF1,
GADD45B, CNTN1, PLEKHA2, TP53INP1, ZNF701, SERPINE1, PLPPR3, TRAF3, GADD45A, SLC7A5, ANLN, TUBB2A, POLR2D, SYNE2, DNPEP, ID3, AMD1, MKNK2, DSP, ZNF320, SLC7A11, FEM1C, ITM2C, SGK3, FLNB,
SMC4, PTGR1, SERPINH1, ATM, CDC6, PYGL, LGALSL, ZNF615, EPRS1, DMTF1, CDK1, OSER1, ANXA1, ZNF92, ZNF708, ZNF350, SMC2, B3GNT2, FADS1, IDI1, SORL1, TSPO, ZNF614, BTG2, NIBAN1,
IFITM3, AKAP12, FASN, RHOB, SLC22A5, ZNF595, ECT2, CENPE, STEAP1, KDM3A, HMOX1, VCAN, CXCR4, IQGAP2, LPIN1, HSPD1, PIGU, CADPS2, STC2, DNMT3A, FAM43A, SLC12A2, HMGCS1, ZNF529, PTP4A3,
SLC2A1, CORO2A, LIMCH1, ANXA3, CSTB, H1-2, IFIT2, ZNF331, ZNF253, TRIB3, FOSL2, HSPB1, FZR1, WSB1, ATAD2B, ARG2, NFIL3, PRKDC, CD2AP, LIFR, CPT1A, PRIM2, NMI, SINHCAF, CCND1,
NQO1, IFRD1, SLC38A2, ZNF254, ZNF808, AGL, SLC2A3, CYFIP2, HIVEP1, ADAMTS1, ZNF551, ZNF772, SERPINB9, RAB29, UBE2C, NOP16, RGS2, CSRP2, SLFN5, IER3, GCNT1, XPO1, SLC6A6, CALML4, EGLN3,
ST3GAL1, SQLE, LGALS1, KRT18, IFIT3, AHNAK, JUNB, IKZF2, PDE4DIP, ASNS, HFE, CDK6, IRS2, LDLR, NEDD9, RRM2B, NRIP1, TNFAIP8, ADRB2, S100A6, PLA2G4A, SOAT1, TIPARP, PLIN2, ERRFI1,
DUSP16, FAT1, TMEM97, PCK2, ZNF419, ZNF146, IRS1, ARHGAP11A, TRIM59, DLEC1, IER2, DUSP6, CDCA7L, PFKP, ZNF780A, RESF1, ZNF518A, DMXL1, CDT1, PPP1R15A, STAT1, MELTF, MTHFD2, RBL2, UBASH3B,
TENT5A, HEXIM1, IL6ST, GCH1, LGALS3, ALCAM, BCL6, MAP1B, ZNF799, DHX15, PFKFB3, DHCR24, MSMO1, UTRN, TIMP3, SMAD5, SPATA13, ST6GAL1, SMIM29, ZNF577, ZNF347, HELZ2

Transcription factor: ZNF761 (zinc finger protein 761)
